Organism: Mus musculus (genes given as human orthologs)
Source: Harmonizome dataset MPO Gene-Phenotype Associations
Set type: phenotype
Association: gene-phenotype associations from phenotyping studies of knockout mice
Measurement: association by various assays depending on phenotype

Genes (49):
CBFB, DIDO1, NPM1, SLC7A1, EXOC6, FGFRL1, PDGFB, FBXO7, E2F4, BLM, CHRNA7, CXCL12, DCC, DIAPH3, TMOD3, BRD1, COL10A1, ZC3H12A, GATA1, ANK1, TTC7A, KLF1, IL2RG, PKLR, UNC93B1,
TDP2, SLC4A1, BNIP3L, TRPC2, IKZF1, SAMD9L, LYN, CD59, CHRNB2, KIT, RELB, PRDX2, LIG4, FLI1, SPTA1, SMAP1, B4GALT1, PLCG1, LCN2, GJA1, KMT2A, AGO2, SPI1, EPOR

Gene list: abnormal proerythroblast morphology
any structural anomaly of the immature, nucleated erythrocyte precursors that give rise to reticulocytes and are derived from erythroid progenitor cells (Mammalian Phenotype Ontology, MP_0002416)
Link: http://www.informatics.jax.org/searches/Phat.cgi?id=MP:0002416
